Transcription factor: MEF2D (myocyte enhancer factor 2D)
Species: Homo sapiens
Database: ChEA3 tissue library, hematopoietic
Content: genes co-expressed with the factor in samples of this tissue

Co-expressed genes (300):
CLASRP FBRS GRK2 SF1 ANAPC2 ARHGAP33 SRRM2 BRD2 MIDN CIC INPPL1 LENG8 ARHGAP45 HNRNPL SUN2 CLCN7 RASGRP2 MAPK8IP3 LRCH4 TMEM259 FOSL2 ARHGAP4 TTC7A KLF16 NOP53
JUND MYO15B HDAC10 LTB4R2 CSRNP1 ELF4 HNRNPUL1 FMNL1 H1-10 CBX4 CICP14 UBALD1 STAC3 PLEKHM2 REXO1 CHD3 RP11-958N24.1 MAFK ARHGEF1 MAN2B1 DCAF15 TP53I13 MCL1 DDX39B KIFC2
MAPKAPK2 PNPLA2 ABHD17A PPP1R15A MBD6 PRR12 KMT2D PKD1P1 INTS1 PTGER4 SBF1 PLD4 DGKZ RP11-1212A22.1 ARHGEF18 NEURL4 PPP1R12C PIM3 NCOR2 PPAN-P2RY11 ARL8A ZNF316 UNC93B1 ATXN2L NDOR1
PPP1R9B MYO18A KLF13 OSBPL5 EIF4H MYADM TPT1 PLXNB2 ATXN7L3 JUNB CHMP4B GRAMD4 PARP10 SPI1 PER1 CACNA2D4 HLA-B GMIP ZNF598 KCNAB2 TELO2 KDM2A TLE5 USF2 GAS7
TGOLN2 TBC1D9B ACAP3 PPP6R1 BAHCC1 RAB5C KLF6 RALY MYH9 CXCR4 RAPGEF1 PTK2B ZFP36 SPPL2B MARK2 CH507-42P11.8 LIMD2 FOSB PFKL IER2 DGKD SLC75A1 PREX1 PPTC7 EFHD2
ACADVL ARHGDIA SF3A2 ARHGEF2 PBX2 NPEPL1 FZR1 AC104650.1 JUN EWSR1 LMF2 ZMIZ2 IRS2 AKT1 ZYX CSNK1G2 PRRC2A RAB35 SNRNP70 ACIN1 ZNF865 CHPF2 PCNX3 KLF2 MID1IP1
PPP1R18 RPS6KA4 FBRSL1 POM121 TRABD CCDC88B GOLGA8N FAM53B AC093162.5 RP4-816N1.8 TEPSIN AKAP17A RELT POLR2A NRROS CCNL1 KDM5C RELA U2AF2 ERF ZDHHC8 FUT4 SRRT APH1A IFFO2
TYK2 VIM BTG1 SH3BP1 DLG4 DOT1L SRCAP CYBA WASH5P DLST MYO9B SBNO2 SERTAD2 DPP7 GAA BTG2 ATXN1L RP3-431A14.4 APLP2 TNK2 CRAMP1 FAAH MICAL1 PARVG ADGRA2
MAP7D1 MTA1 NUP210 SIRPB3P IZUMO4 SUGP2 ABCA7 ILF3 PTP4A1 FLNA ZC3H12A LAMP5 ESYT2 MLLT6 MACROH2A1 LAPTM5 RNF166 EMB RCSD1 UBALD2 SYVN1 CAPN15 CTC-281F24.5 HNRNPA0 DNM2
RP5-966M1.6 CARD9 TRAF4 CTSZ WAS RNF44 CNOT3 CSK SCRIB CLEC11A PTBP1 SSH3 CSNK1D OGFR SRSF5 EEF2 TEX14BP RARA PI4KA RP11-201K10.3 NOP9 P2RY4 YKT6 AHNAK ATP13A1
RP11-488L18.4 PCSK4 SART1 FRAT1 ABCD1 IMPDH1 MXD4 USP19 SYMPK HLA-C NUMA1 CDKN1B LEMD2 BAG6 FSCN2 TAP2 COL9A2 HNRNPUL2-BSCL2 SH2B1 SUPT5H TRA2B TTYH3 SFPQ CYTH1 SLC38A10
PLXND1 RHOT2 MAN2C1 TP53INP2 SH2B2 AKIRIN2 RALGDS MAZ DOCK2 AC000078.5 DENND3 TRIB1 NUFIP2 HSF1 GNB1 CCDC188 MBNL1 TUBGCP6 MIB2 SEPTIN9 PLPPR2 TPP1 UBC TSC22D4 MAF1
